# ACGGUGG

Organism: Mus musculus
Source: miEAA, miRBase Seed family mature

microRNAs (1):
mmu-miR-6973a-5p
